Charcot-Marie-Tooth disease type 2E(DOID:0110165)
Caenorhabditis elegans, WormEnrichr library Human Diseases from WormBase 2018

Set type: genes linked to a human disease

Genes (10):
ifa-1 ifa-3 ifa-4 ifb-1 ifb-2 ifc-1 ifc-2 ifd-1 ifd-2 mua-6
